pancreas disease
Rattus norvegicus, Rat Genome Database disease ontology annotations

An endocrine system disease that is located in the pancreas.

Identifier: DOID:26
Synonyms: pancreatic disease; pancreatic diseases
Parent terms: is a endocrine system disease; is a gastrointestinal system disease
Child terms with annotated genes: pancreatic agenesis (4); renal-hepatic-pancreatic dysplasia (2); annular pancreas (2); neurohypophyseal diabetes insipidus (2); exocrine pancreatic insufficiency (24); opisthorchiasis (2); endocrine pancreas disease (486); cystic fibrosis (111); pancreatitis (213); Pancreatic Fistula (1); Pancreatic Neoplasms (2257); Pancreatic Lipase Deficiency (1); Infantile-Onset Multisystem Neurologic, Endocrine, and Pancreatic Disease (2); Pancreatic Cyst (6)
Further genes annotated only to more specific terms: 2805
Evidence codes: IEP expression pattern; ISO sequence orthology

Genes annotated directly (10):
- Il6 (interleukin 6): ISO PMID:18772604
- Alb (albumin): ISO from CTD PMID:17169978
- Hmox1 (heme oxygenase 1): ISO from CTD PMID:18784349
- Hnf1b (HNF1 homeobox B): ISO PMID:15068978
- Gip (gastric inhibitory polypeptide): IEP PMID:3892654
- Msln (mesothelin): ISO PMID:19843662
- Lepr (leptin receptor): ISO from CTD PMID:3519326
- Pomc (proopiomelanocortin): ISO from CTD PMID:6143199
- Spp1 (secreted phosphoprotein 1): ISO from CTD PMID:20495387
- Ager (advanced glycosylation end product-specific receptor): ISO from CTD PMID:24036142
